REL
Homo sapiens, Harmonizome dataset JASPAR Predicted Transcription Factor Targets

v-rel avian reticuloendotheliosis viral oncogene homolog. This gene encodes a protein that belongs to the Rel homology domain/immunoglobulin-like fold, plexin, transcription factor (RHD/IPT) family. Members of this family regulate genes involved in apoptosis, inflammation, the immune response, and oncogenic processes. This proto-oncogene plays a role in the survival and proliferation of B lymphocytes. Mutation or amplification of this gene is associated with B-cell lymphomas, including Hodgkin's lymphoma. Single nucleotide polymorphisms in this gene are associated with susceptibility to ulcerative colitis and rheumatoid arthritis. Alternative splicing results in multiple transcript variants encoding different isoforms. [provided by RefSeq, Apr 2014] (NCBI Entrez Gene Database, 5966)

Link: http://www.ncbi.nlm.nih.gov/gene/5966
Set type: transcription factor
Association: target gene-transcription factor associations predicted using known transcription factor binding site motifs
Measurement: association by computational motif search

Genes (349):
HCP5 REXO1L2P STAT6 TTLL4 BGLAP ASAH2B RPRD2 RRAD SS18L1 RHOA ACTA2 RRM1 ABCC3 LSM14A SLC36A1 CPNE2 GATA4 ST3GAL1 MOB2 ZNF185 TMEM176A BCOR RNF39 DVL3 EGFL7
RAP2B TNR PATE2 SULT1A1 SMCP CLIC3 DPYSL4 MIR300 ZNF322 RPS6KA6 PLAAT2 ZNRF1 KREMEN2 EIF2AK2 LINC02909 MRPL58 LRRC10B NOVA2 CASP4 TNF TBC1D20 NAB1 CREG1 CDK20 PRDM2
EPM2AIP1 ZNF225 FSTL3 GNL1 FAM219B CDC50A LAMB2 LMX1A TTC32 ZMYM6 TSSK3 SHANK1 IKZF3 SNX33 SF3A2 DDX39B SYT3 FCGBP MAST2 MSH5 PAK1 OR2AK2 CLSTN1 DLG2 NBPF14
B9D1 ZNF408 COL9A3 ANKRD45 MNMIP1 SEC24A LSM2 TBC1D9 CDK5 MMD CDK11B IFIT1 ZFP57 SLCO4A1 BTN2A1 TRPM3 GRAPL TRIM26 FOXO1 TBL1X GRXCR1 LINC02901 ZSCAN1 CACHD1 OPTN
FAM110A MXI1 WNT7B NCR2 BDNF KDM8 NFKBIB ENPP3 KLK1 CDK11A TAP1 AGBL5 POMT1 MIR3648-1 MED7 IPO4 SORCS3 GTPBP6 DUOX1 CGGBP1 CNTN5 PKP4 KLK14 PTPRA COL9A1
OGFRL1 PRRC2A ST3GAL2 BMAL1 SRD5A1 BBOX1 NR1D1 SAMD8 RSPO1 AMTN LILRB4 CIZ1 SDC4 NBPF11 KRT13 TCF7L2 CYB5R4 AGL ITGB8 NPC2 RTKN PCDH7 LOXL2 DNAJC17 VRK1
CRYBG1 VARS1 MRPS35 LY6E ADAMTS4 GSN TGFBR3 HLA-A CCL7 OS9 IFT38 DNMT3B RPL38 OTOS TCF19 NRTN BRD2 GC CCN5 LETM2 LTB4R GPRC5B ZNF630 PTGER1 EHMT2
CARD18 MTRNR2L9 SLC26A6 MAP3K1 CFHR2 CYP21A2 MEPCE RFLNB GTF3C3 WASHC2A AP4S1 FAM124A ASCC2 IL36RN GRAP LONRF3 CCN3 REXO1L1P DRG1 GASK1A SCARB2 TNXB CASKIN1 NINL SMPD1
POU2F1 ANXA2 FOXP1 VSX2 SESN1 DENR SLC6A4 DUSP13B GANAB GGNBP2 ABCB8 UBE2M HSD17B10 AP4E1 NCK1 PCNA WBP4 COL2A1 CIDEB SLC8A3 CXorf65 S100A4 FOXD1 PPP1CB ALDH4A1
SNHG1 STARD3 LHFPL2 LAMC2 BPGM AOX2P DOCK4 FCGR1BP TPMT PPP1R1C MILR1 GABRP TMEM120A CDH9 VDAC3 IL2RA ZNF503 SOWAHD NOL11 LOC401242 RAMP2 POLR2K ARNT2 RNF138 SNF8
PPEF2 TNNI2 CMTR1 EVA1A SMCHD1 RAB27A PRL MIR3687-1 SOCS7 PARP1 HIPK1 BSDC1 NEU1 VPS18 STUB1 LOC728392 TRIM49 STXBP6 KCNH5 ZNF460 NFIA DMTN ADD2 FGFBP3 FLOT1
ELL2 RAB21 EMCN TPBG LTF CYB561 TRMT61A TBCC PPHLN1 KCNMA1 DLGAP5 DEUP1 SARDH NME9 HCG26 KRTAP12-2 SNX12 RIPPLY1 GPHRB IMPDH2 SIRT2 SPN SFXN5 SLC25A26 TRIM40
ROBO4 MAGEA11 TAOK3 REL IL32 FKBP2 KRTAP4-2 GPBP1L1 SH3BGR ACAD9 BLOC1S5 GJC2 MAML2 HLA-E FRMD6 ATP6V1G2-DDX39B PPARGC1B GPBP1 CCL27 PPP2R3C TMCO4 TOMM20 IFI6 SLC52A3 CALHM5
CDYL NME2 CADM1 LYRM1 INSL6 ZNF599 POPDC1 LINC00685 PRG4 SAP130 TRIM34 NTRK3 PDE4B ZIC4 PEA15 KRTAP10-6 RBM4B EVI2A NR2F1 IFNA5 INPPL1 ERG TBC1D12 C18orf32
